Gene set: Human adenovirus 41 E4 hypothetical protein 3
Species: Homo sapiens
Database: Enrichr library Virus-Host PPI P-HIPSTer 2020
Set type: human proteins that interact, or are predicted to interact, with a virus or viral protein
Resource: http://phipster.org/

Genes (19):
- CTSD (cathepsin D)
- SRC (SRC proto-oncogene, non-receptor tyrosine kinase)
- NPM1 (nucleophosmin 1)
- B2M (beta-2-microglobulin)
- BRCA1 (BRCA1 DNA repair associated)
- STAT3 (signal transducer and activator of transcription 3)
- PEG10 (paternally expressed 10)
- VCAM1 (vascular cell adhesion molecule 1)
- SUMO1 (small ubiquitin like modifier 1)
- ELAVL1 (ELAV like RNA binding protein 1)
- GRB2 (growth factor receptor bound protein 2)
- STAT1 (signal transducer and activator of transcription 1)
- SUMO2 (small ubiquitin like modifier 2)
- CTNNB1 (catenin beta 1)
- CSNK2A1 (casein kinase 2 alpha 1)
- VARS1 (valyl-tRNA synthetase 1)
- UBD (ubiquitin like modifier D)
- APP (amyloid beta precursor protein)
- PFAS (phosphoribosylformylglycinamidine synthase)
